associative learning (GO:0008306)
Caenorhabditis elegans, WormEnrichr library GO Biological Process GeneRIF Predicted zscore

Set type: genes predicted for the term from their co-expression with genes already linked to it

Genes (200):
abts-3, acy-2, aex-3, aexr-3, amt-3, apt-9, arcp-1, bug-1, C26D10.6, C34B4.3, cab-1, cah-2, cal-4, cdka-1, cest-19, cha-1, che-12, cho-1, ckr-2, clh-2, clip-1, cmk-1, cpna-5, daf-37, dgk-5,
DH11.5, dmsr-5, dmsr-8, dop-1, dop-2, dop-3, dop-5, drn-1, egl-2, egl-21, egl-47, exp-2, F10E7.9, F19C6.3, F20D6.8, F21D12.3, F28E10.1, F32B5.7, F54C9.7, F54G2.1, F57C7.4, flp-1, flp-15, flp-5, flp-9,
frm-8, frpr-9, gar-2, gbb-1, gbb-2, glb-24, glb-25, glc-3, glr-5, gpa-7, gpcp-1, gpr-158, H01G02.3, H10E21.5, ida-1, ilcr-1, irk-1, jip-1, jnk-1, K02F2.5, K05F1.6, K09E4.4, kcnl-1, kcnl-2, kcnl-3,
kcnl-4, kin-1, kvs-1, kvs-2, kvs-3, lev-10, lgc-38, lgc-39, lgc-41, lgc-56, lgc-57, lgc-58, lim-9, lite-1, lron-14, lron-5, madd-4, marc-5, mec-1, mec-18, mec-7, mec-9, mfsd-6, mgl-3, mpz-1,
nca-2, ncx-4, nep-11, nep-21, nep-26, nlp-13, nlp-14, nlp-18, nlp-21, nlp-8, nlp-99, npr-16, npr-18, npr-2, npr-25, npr-27, npr-29, npr-7, nrsn-1, nrx-1, nssp-70, pde-1, pde-4, pdf-1, pdfr-1,
pgal-1, pghm-1, pitp-1, plc-1, pll-1, prhg-1, ptl-1, qui-1, R13H7.2, rab-3, rbf-1, rga-6, rgs-3, rgs-6, rimb-1, sbt-1, scd-2, seb-3, ser-2, ser-7, shk-1, shl-1, shw-1, sipa-1, slo-2,
snet-1, snn-1, snt-3, snt-4, sol-1, srsy-2, ssr-2, sto-2, sue-1, sul-2, syd-1, T06G6.3, T09B9.3, T10G3.8, T12A7.2, T27A10.2, T28D6.5, tag-180, tbc-8, tmem-132, tom-1, trk-1, twk-17, twk-43, tyra-3,
unc-10, unc-103, unc-104, unc-13, unc-14, unc-18, unc-2, unc-25, unc-36, unc-41, unc-46, unc-58, unc-7, unc-77, unc-79, unc-80, unc-9, VM106R.1, W05F2.7, W05H12.1, Y106G6G.2, ZC443.4, ZC581.9, zig-5, ZK265.7
